Organism: Danio rerio
Source: Gene Ontology annotations
Aspect: molecular function
Evidence codes: IBA biological aspect of ancestor; IEA electronic annotation; ISS sequence or structural similarity

Genes annotated directly (3):
- clp1 (cleavage factor polyribonucleotide kinase subunit 1): enables, IEA
- pnkp (polynucleotide kinase 3'-phosphatase): enables, IEA; IBA
- nol9 (nucleolar protein 9): enables, ISS

GO term: ATP-dependent polydeoxyribonucleotide 5'-hydroxyl-kinase activity
Catalysis of the reaction: ATP + 5'-dephospho-DNA = ADP + 5'-phospho-DNA.
Identifier: GO:0046404
Synonyms: ATP-dependent DNA kinase activity
Parent terms: is a ATP-dependent polynucleotide 5'-hydroxyl-kinase activity
